SIN3A (SIN3 transcription regulator family member A)
Homo sapiens, ChIP-Atlas target genes

Method: ChIP-seq peaks within 1 kb of the transcription start site, averaged over public experiments; at most 1,000 genes are listed

Genes ranked by mean peak score (1000):
NPAS4, HTR5A, QTRT1, XKR7, MTFR2, FANCD2, IQSEC3, SCFD2, CPEB4, CCDC86, UTP20, CPLX2, CYB5R4, NME1-NME2, NME1, WASHC2C, ACTR6, WASHC2A, RUMY3, CRNKL1, CFAP61, VPS33A, SGO1, MAPK8IP2, RNF166,
CTU2, NUF2, SNAP25, BARHL1, YARS1, S100PBP, SRGAP2C, RUMY2, SRGAP2, RUMY1, HMGB1, BIRC5, IQGAP3, WDR74, IPO4, FBXO5, DPH1, CCNA2, CEP55, COMMD9, EXO1, ATP6V0D1, RAD54L, UTP25, SRGAP2B,
RUMY4, METTL1, EEF1AKMT3, DHX37, EXOSC5, BCKDHA, CCNB1, NOL8, CENPP, HEXA, RABL2B, TPH2, ACOX3, AURKB, OGDH, PRCP, DDIAS, KIF20A, BRD8, SHCBP1, RRP12, SMIM5, ZNF497, MFSD1, RABL2A,
BLM, MARCHF8, L1CAM, RBM19, CKAP2L, FBXW9, RRP15, TTC27, CELSR3, EDC3, POLQ, FANCI, CDC25A, FBXO32, UBE2C, TSR3, GNPTG, TICRR, RRM2, WIPI1, SLX1B, SLX1A, BOLA2B, BOLA2, TRIP13,
BRD9, KICS2, DLGAP5, ZFPL1, CDCA5, USP2, TROAP, PBK, KLHL18, KIF9, MCOLN1, NEK2, TMEM186, PMM2, CCNG2, WASHC5, NSMCE2, G6PC3, CENPW, COMMD4, SLF1, KIAA0825, TRIP4, NAPA, CDC6,
BOLA2-SMG1P6, SHQ1, BUB1B, NOL6, SLC39A3, MCM10, CCNB2, DNAJC25-GNG10, DNAJC25, GTF2H3, EIF2B1, TRMT1, RAD51, KIF23, NUDT15, ZNF688, COG7, AGFG2, ESCO2, TSEN54, CASKIN2, NEURL2, CTSA, WDR4, PLK1,
CDK7, RAB37, ULK4, KAT2B, NLE1, RAD51AP1, FERRY3, KIF18B, KIF15, KIAA1143, DZIP3, CIP2A, AP5Z1, UNG, KIF2C, ZFYVE1, CDK1, MAD2L1, MATCAP2, ANLN, NOC4L, DDX51, SKA3, MRPL57, BCAS3,
HASPIN, XRCC2, EIF2S1, ATP6V1D, STAT3, BLOC1S1, TTK, NEIL3, KPNA2, FAM222A, DYNLL1, TOM1L2, DRC3, SCRT1, PUS1, FAF1, PCOTH, MIPEP, GRWD1, NCAPG, TRUB2, COQ4, CDC25C, MRPL27, EME1,
NAGK, LZTFL1, FOXJ1, DYNC2I1, IFT56, ATP6V1H, NOL10, PC, NET1, CEP128, EBNA1BP2, CFAP57, H4C15, H4C14, SLC12A9, DDX49, COPE, MRPS23, FAM161A, PGBD5, SKA1, MCM7, AP4M1, GRN, CDC20,
DEPDC1, SGO2, KIFC1, NAT10, NRAS, POC5, ADPGK, ZNF331, ZBED11, UBE2F, AP3D1, TIAL1, EIF2B3, SMYD5, GPAM, MOK, NUDT2, KIF24, TAF13, GPATCH4, NAGPA, NUP214, NCAPH, KLHL12, RBL2,
NEK10, HPCA, METTL3, SHC1, CKS1B, SPEF1, RRP8, ILK, E2F3, PAK1IP1, C6orf52, TTF1, TADA2B, CFAP184, CCDC150, VARS1, RAD18, NOP16, HIGD2A, POMZP3, USP30, HEATR1, NEU1, LSM5, LRRC59,
NEUROD4, HCFC2, GLT8D2, AXDND1, URB2, TAF5L, RFC3, HES3, SVOP, MIS18A, TOR1A, VPS53, TAF5, ECSIT, FBXW8, UTP15, ANKRA2, UBA52, TRMT6, MCM8, INTS7, DTL, SMC2, BRCA1, RAD9A,
ZAR1L, BRCA2, URB1, SKA2, PRR11, UBXN11, GGH, SPNS1, ATR, TMEM208, FBXL9P, EPHA10, KNL1, HAGH, FAHD1, SUPV3L1, GBA1, RRS1, BUB1, DNA2, SIRT4, TRMT61A, ZGRF1, LARP7, TRIM37,
CKMT1A, RECQL, GOLT1B, TRIAP1, SLC25A16, ZNF778, SLC38A7, TFIP11, ANKHD1-EIF4EBP3, ANKHD1, TTF2, DHX40, VRK1, TFB2M, CNST, REXO5, ERI2, TOP1, SECISBP2L, IARS1, POLR1F, GDAP1, NEMP1, C1orf159, TTLL11,
PWP1, THADA, PEX19, VPS35, TBL3, POLR2J3, DBF4B, PARPBP, NUP37, CSNK1G1, YIF1A, POLD3, SPACA9, AK8, SYNJ1, CKMT1B, DIAPH3, SLC25A26, PPIH, UBN2, MDN1, DCLRE1B, AP4B1, MPHOSPH10, MCEE,
DNAAF8, ANKS3, TRAIP, DYNLRB2, RNF40, CFAP119, RTTN, WDR81, ATP6V1C1, CDC37, TPRA1, RAD54B, TRMT61B, CWC25, WFDC3, DNTTIP1, BRMS1, VMP1, PTRH2, PCNA, VPS50, HEPACAM2, INPP5K, NUP107, FBXL20,
PIF1, LARS2, ANKRD42, CARS1, VGF, DHX33, LAMP1, HIPK1, FANK1, DSCC1, SASS6, IFT172, SYT5, PNO1, LTV1, HBP1, STMN3, SLC39A11, CKS2, WDR90, MTRNR2L8, MRPS2, PIERCE1, PLK4, STIL,
RIMOC1, ASF1B, GPN1, CCDC121, RNASEH1, CFAP410, BDP1, TRMT44, STOML1, SUMF1, CHRM4, AEN, ZWINT, TCF19, CCHCR1, PRKAR1B, MTRNR2L2, POLR1B, NUP35, PUM3, GTSE1, RBKS, BABAM2, RSRC1, HROB,
MED11, KIF11, RBSN, UGGT1, KLHDC4, TWNK, MRPL43, CENPF, DNAAF11, PBRM1, GNL3, CSTF1, AURKA, SPATA4, TSFM, USP20, C9orf78, MMUT, CENPQ, CCDC77, RTF2, THAP10, LRRC49, VPS11, TRAPPC6A,
BLOC1S3, SRSF7, HJURP, CDC14B, SPRYD4, UFD1, FASTKD4, CDC45, NFE2L2, CFAP43, STK11IP, NDUFAF5, ESF1, EXOC2, SMC6, GEN1, VAC14, ASPM, PDE8A, SACK1D, IQCH, AAGAB, SPC24, CMSS1, ATAD2,
MND1, LOC112694756, CCDC92B, PFAS, INO80B, CEP135, ODF2, HIF1A, TMEM150A, CHGB, PINX1, PIMREG, MDM2, WDR62, THAP8, SCNM1, LYSMD1, ABCB6, PPAN-P2RY11, PPAN, OIP5, NUSAP1, CCDC146, POLL, DPCD,
GLRA1, PALB2, DCTN5, DPY19L4, SKIC2, NELFE, CFAP144, GFM1, PPIL4, VTA1, NMBR, MRM3, GLOD4, CALCOCO1, MKI67, DRC9, EIF1AD, BANF1, CFAP69, FDX2, DENR, FAM174A, DISP2, BICDL1, SDAD1,
FAAP24, CEP89, CFAP263, SNAPC5, ZZEF1, CYB5D2, CEP162, KNOP1, SHPK, CTNS, NUDT1, MRM2, GPATCH3, RSPH1, CCT2, NBPF1, YEATS4, UCKL1, MIS18BP1, CEP43, TFPT, PRPF31, GTPBP10, METTL15, KIF18A,
ROPN1L, PSMD3, NOP9, DHRS1, INTS12, GSTCD, ADAT1, C16orf46, SLC25A46, UTP23, SEC14L1, DDX21, UQCC4, SF3A1, CCDC157, CRKL, SSNA1, ANAPC2, CCDC34, FRAT2, NXF1, SMC4, IFT80, ARHGAP11A-SCG5, ARHGAP11A,
IMP4, VMA22, ATAD5, DNAH7, EEF1AKMT4-ECE2, EEF1AKMT4, DNAJC24, DCDC1, ALG3, IFT38, ZC3H10, SF3A3, MYBL2, NDUFS3, KBTBD4, CHMP1B, MAK16, FANCM, B3GAT3, NME7, BLZF1, RIOK3, QTRT2, CCDC191, HSPA9,
ZNG1E, ING2, RACGAP1, CLSPN, DPH2, DAXX, SURF6, PGBD4, EMC7, RRP9, PARP3, PRDX1, DDX41, LOC101928764, NUFIP1, GPALPP1, GCDH, AIRIM, GATB, MMP24, AUNIP, CDCA8, SELENOH, PDZD11, KIF4A,
SNRPE, ATP5MC1, ZNF721, PIGG, CDK5RAP1, EIF3CL, EIF3C, DIAPH1, TMEM167B, ZNF696, C2orf69, USPL1, PDCD11, ATP5MK, TUBD1, RPS6KB1, UROD, HECTD3, C6orf89, MIGA1, PSME3, SUPT5H, RRP1, POLR2K, VPS45,
MORN2, DHX57, PAXBP1, SLC1A5, RMI2, LSG1, THOC3, ZBTB9, TRIP12, FBXO36, MYBL1, CFAP299, HSP90AB1, SLC25A32, DCAF13, CFAP54, WDHD1, UFSP2, SOCS4, AP4E1, KDM5A, OPA1, ZNF408, ZNG1C, ARHGAP1,
POC1A, FCF1, AREL1, XRN2, ZNF593, C1orf232, SYS1, YPEL5, SF3B5, EIF2D, MON1A, SEZ6L2, ASPHD1, PPP1R13L, POLR1G, HSDL1, DNAAF1, KCTD9, CDCA2, C20orf96, NPM1, CYB561D1, RPS6KB2, KDM2A, MARS2,
ZSWIM8, DUS2, DDX28, TEDC1, SLC25A19, SUGP2, DHRS13, ARMC6, NOL7, TFAP4, RUNDC3B, RPS27L, STX16, TRMO, SKIC8, NDUFV1, GARS1, TRMT5, SLC38A6, MRM1, NDC80, METTL4, WDR55, TSN, TOPBP1,
TF, FARSB, TMEM67, MRPL44, ENDOV, CRCP, SPC25, FAM227B, DTWD1, TK1, RBM28, WDR46, PFDN6, TPX2, PISD, CFAP298-TCP10L, CFAP298, ATOSA, ANAPC10, ABCE1, SRFBP1, EFTUD2, DNAAF19, MRPL21, IGHMBP2,
MRPL3, ALMS1, SMARCD2, RPS5, MYBBP1A, NAA40, SLC25A51, PNPT1, ENTPD5, BBOF1, GPATCH1, H4C3, BAX, MNS1, PARL, OXNAD1, MAP3K7, DPH3, RTKN2, CLTC, DRG2, TMEM181, TMED5, CCDC18, RPUSD4,
SIRAL1, NDUFAF6, SAR1B, CFDP1, RPL6, TOMM40, TBC1D15, ARL6IP1, H4C11, CENPE, TTC23L, NPDC1, NCBP2AS2, NCBP2, UBL7, POLR3B, RHEBL1, TUT1, INKA2, DDX20, ZNF530, HAUS5, PHOSPHO2, NHP2, CFAP210,
CFAP65, CLCN7, ZDHHC24, ACTN3, GAR1, PXMP2, POLE, C5orf34, RMDN3, PLEKHM3, COX10, STYXL1, HMGB2, DHDDS, RXYLT1, PEPD, PNPLA8, ZMAT3, KIF14, SAXO2, FBXO25, EFL1, WDR36, SLBP, LRRC47,
GALK2, DNAJC6, SRSF2, MFSD11, CREBRF, CCNE2, H3C15, H3C14, VPS18, MIA3, PEX3, ADAT2, ASB8, PAQR4, DNAJC2, CCNDBP1, ZNF92, BBS1, RNMT, MIMS1, MARCHF4, SYF2, PTPN11, USP32, DDX19A,
H4C12, WDR25, WARS1, PRPF18, THAP5, INTS5, DNAJB9, NARS2, ANAPC5, RFC5, NOP14, GRK4, ITGB3BP, EFCAB7, DDX18, RPS19, POLR3D, HSPBP1, GABARAP, ANAPC7, LRP2BP, ANKRD37, RPS7, RPIA, TMED8,
SAMD15, DCAF4, CPNE9, LLPH, RIOK1, E2F8, CAGE1, NOLC1, RPL35A, CENPA, HSPA12A, ENO4, RHBDD2, NOM1, NOC3L, MTHFD1L, SCAMP5, UMAD1, BMS1, FRG1, PDE4C, KIF3B, TAF11, MRPL4, EFCAB11,
DIABLO, COPS2, MITD1, AARS2, LSM14B, TOMM5, TBC1D19, UTP4, DERPC, CHTF8, RPF2, KLHL24, MRPL24, WIZ, AMDHD2, ZSCAN2, MCCC1, APTX, ZMPSTE24, SPEF2, ADPRS, LIAT1, ZNG1F, RCAN1, ZC3H3,
ABCF1, COMMD1, FAM161B, COQ6, MCM2, OSER1, AASDH, MRPS15, ACVR1, IPO11, SMPD1, CEP15, TMEM175, GAK, TDP1, GTF3C4, DDX31, FLAD1, STK32C, MRE11, ANKRD49, SPCS1, GLT8D1, FBXO22, LRRC27,
RPLP1, ZBTB49, LYAR, NSUN6, HEATR5B, GPATCH11, DDX11, FBXL13, ARMC10, RCCD1, DCXR, CDK11A, RIF1, TAF3, VPS72, PFDN4, SEC24A, DNAJC9, RBM45, LTN1, ATG14, STX18, LIN9, HSPH1, GINS1
